Organism: Bos taurus
Source: Gene Ontology annotations
Aspect: biological process
Evidence codes: IBA biological aspect of ancestor; IEA electronic annotation

Genes annotated directly (3):
- RRM1 (ribonucleotide reductase catalytic subunit M1): involved in, IEA; IBA
- RRM2 (ribonucleotide reductase regulatory subunit M2): involved in, IEA
- RRM2B (ribonucleotide reductase regulatory TP53 inducible subunit M2B): involved in, IEA; IBA

GO term: deoxyribonucleotide biosynthetic process
The chemical reactions and pathways resulting in the formation of a deoxyribonucleotide, a compound consisting of deoxyribonucleoside (a base linked to a deoxyribose sugar) esterified with a phosphate group at either the 3' or 5'-hydroxyl group of the sugar.
Identifier: GO:0009263
Synonyms: deoxyribonucleotide anabolism; deoxyribonucleotide biosynthesis; deoxyribonucleotide formation; deoxyribonucleotide synthesis
Parent terms: is a biosynthetic process; is a deoxyribonucleotide metabolic process
